positive regulation of autophagy (GO:0010508)
Danio rerio, FishEnrichr library GO Biological Process GeneRIF Predicted zscore

Set type: genes predicted for the term from their co-expression with genes already linked to it

Genes (101):
ahctf1, ajuba, anln, aspm, asz1, aurka, axin1, bmb, bmp15, brca2, buc, ca15b, cad, caprin2, ccnb1, ccnb2, ccne1, cdc14b, cdc25b, cdh1, cdt1, chd7, chd8, cnot8, cnp,
ctnna1, ctnnb2, ctsba, cyp11a1.1, dnmt1, dtl, eomesa, epb41l5, epcam, fgfr1a, gna13b, hcfc1a, hmmr, ippk, irag2, irf6, itpr3, jmjd6, kif11, kmt2a, llgl1, llgl2, lmo7b, lnx2b, mef2aa,
micall2a, micall2b, mid1ip1l, mkks, myh9a, mylipa, nanog, ncapd2, ncaph, ndel1b, ninl, nsmaf, pak4, pard6gb, pdcd4b, pik3c2b, plcg1, plk1, plxnb2a.1, prmt6, prpf8, rab8a, racgap1, rarab, rbpja,
ror2, sall4, sass6, scrib, slc16a3b, slc25a25a, smad2, smad5, sox19b, sppl3, stk36, tbp, thraa, tjp3, tmprss4a, tnpo2a, top2a, tor1, uhrf1, urb2, vangl2, wdr18, wnt8a, zap70, znf143b,
znf574
